Regulator: ANKS1A (ankyrin repeat and sterile alpha motif domain containing 1A)
Species: Homo sapiens
Database: RegNetwork

Targets (2):
- ADGRL1 (adhesion G protein-coupled receptor L1)
- YWHAG (tyrosine 3-monooxygenase/tryptophan 5-monooxygenase activation protein gamma)
